hsa-miR-4324
Homo sapiens, Harmonizome dataset TargetScan Predicted Conserved microRNA Targets

Link: http://www.targetscan.org/cgi-bin/targetscan/vert_70/targetscan.cgi?mirg=hsa-miR-4324
Set type: microRNA
Association: target gene-microRNA associations predicted using conserved miRNA seed sequences
Measurement: association by computational motif search

Genes (918):
HTR4, COL24A1, WASHC4, HHAT, DOCK11, IKZF2, GLT8D1, ZNF264, H2AZ1, HOXB2, CHIC1, NCOA3, SCNM1, ABRACL, TOMM40L, PUS10, CIAO2A, CHFR, HNF4G, PXDNL, COL21A1, PTCD3, TNFAIP8L2-SCNM1, LATS2, PTK2,
IRX2, ZNF805, ATP11C, ATG2B, RBM41, MIA2, MEOX2, LYSET, SLC39A8, WIPF3, ACSL6, FAM53B, ANO3, BTC, TMEM41B, LPGAT1, PCTP, SLC35G1, TOM1L2, RCE1, ZIC3, CDCA7L, GDPD4, NRP1, PLPPR5,
RASSF5, ADGRL4, ZNF646, C17orf75, CRELD1, ABI2, LGR4, TENT4B, HTT, FCSK, CEBPG, ELMOD2, BCAS1, SPIRE2, RASGRP3, PTPN2, ATP8B1, APTX, RFTN2, RBBP5, C1orf210, HDIP1, HOMER1, TNFSF13B, BACH2,
HCK, ZNF281, RGS10, ZNF687, AXL, ENTPD1, SELE, IGDCC3, BMP2, EPB41L5, C6orf136, ALDH1A2, NOS3, ACTA1, PRDM15, NRN1, ZNF609, UBR3, SLC14A1, FADS6, TMEM121, SH3GL2, RPUSD4, IDE, TRNP1,
ERBB3, SCML2, ZNF212, RAD23B, ATP8A1, PAQR8, TPD52L2, PIEZO2, PXDN, ARL5A, CTBP1, DPP4, LAD1, GFOD2, ANXA11, NPL, STK11IP, CBX1, HIF3A, TRMT6, BBX, GATA6, GALNTL6, STAC2, IMPA2,
F2RL1, TAX1BP3, MTCP1, CD4, APPBP2, CAPN15, HPGD, GIMAP6, TMEM263, PLAAT5, ARHGAP25, DEDD2, TAPBP, OSBPL9, RNF180, DRAM2, KCNS3, DLL4, ZNFX1, ZNF516, JOSD1, KRTAP10-11, RASSF1, MPV17L, SIAH3,
PCNX2, MPPED1, LOXL4, LFNG, DPH2, ALG9, CDV3, ZNF792, CPT1A, ITGAL, SLC25A15, TSPAN33, S100Z, CTBP2, TRIM9, ZFHX4, POLR2F, CPLX1, SLC17A5, RFWD3, CDC25A, BACH1, ARID3A, BBC3, MAN2A1,
NATD1, GANC, RPS6KL1, DCP2, TMEM161B, ADAM12, TNKS, TLN2, TRIM71, SPHK2, PRDM1, FAM169BP, TXLNG, NXPE3, ZFHX3, SLC25A1, PTPN18, POLR3G, NT5DC1, RIN3, CEP170B, KLC2, SLC39A9, ZFYVE1, TRPV4,
SFXN3, ETV6, TMEM219, ASB13, ANGPTL2, PPP1R12B, MYOCD, TARS3, PPM1E, PLOD3, PGPEP1, TP53INP1, UBN2, CPEB2, MOB2, USP31, CDC25B, EML4, PLEKHH2, SYNGAP1, PRSS35, ZSCAN29, TDRD6, RYR2, MOGS,
SULT4A1, CDC14B, PXN, STARD7, ZFYVE28, FYCO1, SPATS2, RHOQ, TRIL, ZBTB7A, ATAD2B, FUT4, TRMT9B, CASZ1, SLC6A15, PITPNC1, PSEN1, LMAN2, GIGYF2, WDR43, ENAH, WARS1, NINJ1, SLC5A3, APH1A,
RNF4, DYNLT3, TMEM233, PRKAA1, AXIN1, IER3IP1, NKIRAS2, ABCC4, OTP, MIER1, MAP3K12, ENPP4, TBC1D22B, API5, FOXD1, RGS7BP, TULP3, BMP3, CLEC4E, TTPA, PIP4P2, ZSWIM5, ZSWIM6, C19orf38, FBN1,
ATP10D, SLC38A9, ADAMTS14, SEMA4D, CCNJL, ACTL6A, MFN1, HTR7, HAPLN4, GEMIN5, TMEM168, DESI2, PTGFRN, TRAPPC2, MFHAS1, HTR2C, BAG1, KCND1, LPAR2, PPP4R3A, MICOS10, CYP1B1, PLEKHG7, TAF9B, NPR3,
IPMK, CYB5R4, TBCEL, NCOR1, NOS1AP, FRMD8, C1GALT1, SLC7A1, PTPN3, MCL1, TNRC6A, UST, CD200, B3GLCT, STX3, GTF3C3, RBM20, ARSI, TMEM245, PPT2, MYT1, CHD1, OTUD7B, GLCCI1, TSPAN11,
EML1, MEGF8, SSTR1, NDST3, FREM1, EPB41L4B, CCSER2, ZNF865, AGGF1, GPRC5A, TGFBR2, LIN28A, CEP20, FBN3, FEN1, IRS1, ZNF397, TCF7, ODR4, CEP164, MTUS1, IL6R, CCN3, APPL1, CLUH,
NHSL3, IRF4, CMTM4, CADM1, ANKRD13A, NACC1, SLC28A3, IBSP, AMMECR1L, FOXP1, TDRKH, KIF16B, RAPGEF5, SH3TC2, GOLGA3, IL16, NAA15, IPO8, ENPP1, TMEM94, LYN, GPRIN1, AP4E1, ADCY5, DMXL1,
HSPA5, CSRNP1, CAMSAP2, KPNA6, SERINC5, TBC1D1, DAPK1, ARRDC3, MFAP3, TEX22, LIMD1, METTL9, BDP1, INSR, BAZ1A, SAMD10, CLEC16A, CUL1, PIP5K1A, FBXL3, SETDB1, TSEN54, KCTD21, USP45, H3-3B,
KMT2D, ARID3B, KLF13, SLC46A3, JAKMIP3, ACSL1, ADAMTS8, MTF2, PSMG3, CDC42SE1, ARMC8, SEC14L2, RABL6, PNMA8A, BLTP3A, TEF, RP2, WIPF2, SLC35A4, NKX3-1, SGPL1, FBXO11, CAPN3, CHAMP1, DDX42,
ESCO1, CDH5, SUSD5, RNF122, RIC8B, ZNF48, KLF16, PRR14L, CALM1, CSNK1G1, FGF5, GTF2H1, GCNT1, CCP110, ELAPOR2, EPB41, POLE3, TMED10, L3MBTL4, HDLBP, ZNF496, SOX5, TMEM101, WASF3, KCNA1,
HCN4, ULK2, UBE2G1, RHOT2, DIXDC1, TENT5C, TRIAP1, RANBP9, ACVR2B, CHURC1-FNTB, RBM7, FNTB, LOXL3, PDE4D, BMP1, FAM13A, GALNT14, DHX35, FBXO33, TRAIP, RMND5A, TRAK2, PPIA, KCNN3, RREB1,
KALRN, GRAMD2A, GGA2, LMLN, PLXNA2, PSME3, RABEP2, ADNP2, KLHL9, USP33, VPS25, CCNT2, PDZD2, TRIM44, OTUD3, HOMER2, STK4, SLC2A10, UNC80, USP2, GGT7, TMEM134, ANAPC16, NPC1, PSTPIP2,
RAB9B, ANKRD50, GMFB, PGF, FAM81A, RBM4, RBM14-RBM4, CDC42BPA, STK10, NECTIN2, ADAM10, FKBP5, IRF2, RIPOR2, NIPAL4, PPP1R3D, DIRAS1, FGF13, ESRRA, FIGNL2, PHF2, COPZ1, ZRANB1, B3GALT2, ANPEP,
ATP6V1D, CACNA1I, DDHD1, GUCD1, KIF21A, LIFR, CAND2, CCDC142, BCL3, CREB3L2, FRS2, GPR26, NKD1, RASGRF1, FIGN, RET, RAB3B, UBE2R2, POMGNT1, NUP210, BORCS6, CCDC117, SLC17A7, SHISAL1, PDE3B,
COLGALT1, PRKACA, PROSER2, GNA12, KDELR1, CORO2A, IST1, HCN3, SPTSSA, PRRT1, MAP3K13, DLX3, KLC4, GCK, KLHL6, TIMM17B, ENTPD7, GPR153, NRIP1, YBX2, PAG1, MAP2K7, ALPK3, CCL22, ARMC1,
SPATA46, RAB39B, HNRNPUL2, ZKSCAN8, ZNF146, SIPA1, SEMA7A, PRKN, GAB1, SECISBP2L, NEURL1B, ORAI3, SBNO2, TNPO1, PAN3, CASKIN1, TM9SF4, UBTF, UBE2L3, TBC1D10B, CNOT12, CDIP1, PPP1R12A, HOMEZ, CCDC69,
SYN2, ARHGEF7, SLC11A2, ILDR2, CTSA, NMNAT2, MAPRE2, TNFSF4, DGKE, ABHD6, POGLUT1, WNK3, MGA, MAP3K3, SGSM3, N4BP2, ZNF451, CACUL1, ZNF280B, SLC39A13, HRH1, SLC68A1, KAT7, B3GALNT2, HELZ,
ARPP19, SYT11, MYOG, LDLR, POGK, SLC45A3, SIRT7, RAB3D, NAPA, RAI14, IKZF4, ZNF385A, TTYH2, CRLS1, ADD1, DNAJC27, CDK16, SHROOM3, MAP3K11, DESI1, LY6E, PCDH17, BAP1, NFAT5, PRRC1,
PAX7, IFRD2, MICALL1, RIMKLA, SUV39H1, UCK2, CTLA4, KSR2, CBX2, STRN, BCL7A, SPSB1, GABRB3, PDK3, CUL3, MBTD1, USP24, CCNJ, IL13RA1, KHNYN, GRIK3, SLC27A4, VANGL1, TRAPPC14, SNPH,
NAIF1, BRPF1, USP13, CEP350, ABHD12, MARVELD1, TMX1, ATXN3, HDAC7, KLHL29, BMPR1B, UBASH3B, ZNF664, MAPK8IP3, TNRC18, FBXO32, C2CD2, ZSWIM4, ZFYVE16, BAK1, MAP3K1, SOX13, ANKRD33B, PURB, SLC13A3,
NKAPD1, SLAIN2, FRMPD4, TRIM66, CBX5, AJUBA, SLC16A2, ADAM19, MARK2, ENPP6, ITGA5, ZBTB46, BRWD1, ACHE, RAB8B, ST8SIA4, WDR37, EPHA8, SLC2A12, RNF121, CYB561A3, ATOH8, BCAT1, MMP14, MARK1,
PTBP3, KLHDC10, ARRDC4, ARRDC1, DICER1, ZBTB41, PLEKHB2, IGF2BP1, SRC, FAM107B, TFDP2, SBNO1, OTUD4, STIM1, TMEM64, BMPR2, EIF4EBP2, PAPOLG, IPO9, KMT5C, DES, RTN4RL1, PPP1R9A, RSBN1, SLC1A5,
PHC2, CACNA1B, SPEG, PAQR4, ITSN2, SLC37A1, MYRF, TGOLN2, KCNK10, KCTD15, PLAC4, SRRM4, FURIN, C2orf68, E2F3, RBFOX2, MCFD2, LYPLA2, IPCEF1, EIF1AD, PCGF3, ACVR2A, RAB1B, TNRC6B, LDLRAD4,
GRSF1, TRAF6, AHCYL2, STX17, PAX8, SORBS1, UVRAG, PPP2R5C, LCOR, NPTX1, BMF, ATF7, UNC5D, ZDHHC8, OXSR1, CYTH1, PTGS2, SLCO3A1, PLCXD3, LPP, ZMYM2, OTULIN, PLXNA4, ARHGAP26, MEF2D,
RPS6KA6, CCNL2, MEGF9, LRRC8A, MAVS, PHOX2B, DUSP16, TTC33, WWC2, SLC46A1, CLCN5, MAP3K2, BCL2L2, SPCS3, EIF5A2, NCAN, TMEM120B, CDR2L, SGSM1, CDKN2B, UHMK1, RTF1, PRTG, USP12, KCNQ4,
SYNRG, MSI1, SEMA5A, SESTD1, ZNF704, PPM1A, ONECUT2, KLHL24, VPS41, TANC2, SP1, NIPA1, MSRB3, TTBK1, SLC7A6, PAFAH1B1, MOB1B, BCL2L13, ZDHHC15, SOX12, LIN28B, ZNF629, BTBD7, OSBPL8, TLCD5,
KCNJ12, L2HGDH, ANKRD13B, CAMK2A, INO80D, CDK6, SYT2, SYT7, RNF41, FAM227A, TOB2, CSRNP3, THRB, MKNK2, CHST3, OAS3, MYO5A, PPM1H, SLC4A7, SMG6, ST6GAL1, LIF, ADCY1, ST3GAL2, ATP1B4,
ADARB1, FOXK1, AKAP13, PODXL, SNX27, ST6GAL2, CALN1, MTMR3, DAB2IP, RYBP, ZDHHC9, SMPD3, MASP1, BTBD3, SLC36A1, KLF3, HYCC2, SHISA6, NEMP1, BSN, EGR3, LRRC8B, ZNF512B, GRIP2, CNOT6L,
HEMK1, ELFN2, ZNF618, MIDEAS, SAMD12, FAIM2, FAM78A, CBX7, CTDSP2, TRIM67, MGLL, C11orf87, SUSD6, DVL3, ERC1, ERBB4, CORO1C, SCN2B
